Organism: Homo sapiens
Source: miEAA, NPInter mature

microRNAs (8):
hsa-miR-92a-1-5p, hsa-miR-363-3p, hsa-miR-367-3p, hsa-miR-25-3p, hsa-miR-100-5p, hsa-miR-92b-3p, hsa-miR-6835-3p, hsa-miR-32-3p

microRNA set: N4BP2
